Kinase: NIM1K (NIM1 serine/threonine protein kinase)
Species: Homo sapiens
Database: KEA3, PhosD.All library
Content: substrates predicted by PhosD

Predicted substrates (43):
- ABI1 (abl interactor 1)
- ABL1 (ABL proto-oncogene 1, non-receptor tyrosine kinase)
- ABL2 (ABL proto-oncogene 2, non-receptor tyrosine kinase)
- ARHGAP32 (Rho GTPase activating protein 32)
- ASAP1 (ArfGAP with SH3 domain, ankyrin repeat and PH domain 1)
- ASAP2 (ArfGAP with SH3 domain, ankyrin repeat and PH domain 2)
- BCAR1 (BCAR1 scaffold protein, Cas family member)
- BMX (BMX non-receptor tyrosine kinase)
- CASS4 (Cas scaffold protein family member 4)
- CBL (Cbl proto-oncogene)
- CBLB (Cbl proto-oncogene B)
- CBLC (Cbl proto-oncogene C)
- CRK (CRK proto-oncogene, adaptor protein)
- CRKL (CRK like proto-oncogene, adaptor protein)
- DOCK1 (dedicator of cytokinesis 1)
- DOCK3 (dedicator of cytokinesis 3)
- EFS (embryonal Fyn-associated substrate)
- FYN (FYN proto-oncogene, Src family tyrosine kinase)
- GRB2 (growth factor receptor bound protein 2)
- INPPL1 (inositol polyphosphate phosphatase like 1)
- NCK1 (NCK adaptor protein 1)
- NCKIPSD (NCK interacting protein with SH3 domain)
- NEDD9 (neural precursor cell expressed, developmentally down-regulated 9)
- PIK3R1 (phosphoinositide-3-kinase regulatory subunit 1)
- PIK3R2 (phosphoinositide-3-kinase regulatory subunit 2)
- PIK3R3 (phosphoinositide-3-kinase regulatory subunit 3)
- PTPN11 (protein tyrosine phosphatase non-receptor type 11)
- RIN3 (Ras and Rab interactor 3)
- SH3KBP1 (SH3 domain containing kinase binding protein 1)
- SHANK2 (SH3 and multiple ankyrin repeat domains 2)
- SHANK3 (SH3 and multiple ankyrin repeat domains 3)
- SHB (SH2 domain containing adaptor protein B)
- SHC1 (SHC adaptor protein 1)
- SOCS1 (suppressor of cytokine signaling 1)
- SRC (SRC proto-oncogene, non-receptor tyrosine kinase)
- STAT5A (signal transducer and activator of transcription 5A)
- STAT5B (signal transducer and activator of transcription 5B)
- TNK2 (tyrosine kinase non receptor 2)
- TP53BP2 (tumor protein p53 binding protein 2)
- UBASH3A (ubiquitin associated and SH3 domain containing A)
- UBASH3B (ubiquitin associated and SH3 domain containing B)
- VAV1 (vav guanine nucleotide exchange factor 1)
- ZAP70 (zeta chain of T cell receptor associated protein kinase 70)
